Disease: mitochondrial complex I deficiency, nuclear type 8
Species: Homo sapiens
Database: GenCC gene-disease validity submissions
Identifier: MONDO:0032613

Genes (1):
- NDUFS3 (NADH:ubiquinone oxidoreductase core subunit S3): strong (autosomal recessive, Labcorp Genetics (formerly Invitae)) PMID:14729820 PMID:19167255; strong (autosomal recessive, PanelApp Australia) PMID:14729820 PMID:22499348
